hsa-miR-4756-3p
Homo sapiens, Harmonizome dataset TargetScan Predicted Nonconserved microRNA Targets

Link: http://www.targetscan.org/cgi-bin/targetscan/vert_70/targetscan.cgi?mirg=hsa-miR-4756-3p
Set type: microRNA
Association: target gene-microRNA associations predicted using nonconserved miRNA seed sequences
Measurement: association by computational motif search

Genes (609):
FANCD2, CRNN, RECQL, FAM216B, DACH2, RETREG1, C12orf56, PXMP2, C5orf22, PCP4L1, AFG2A, HBP1, LUC7L3, KRT2, SLAMF7, ZNF234, SYNPO2, TMEM38B, NUP58, UBE2F, SENP6, SPRTN, CCDC152, ZNF772, RAP2A,
CENPS, RC3H2, SMIM18, EXO1, DCAF16, SULT1C2, ZNF519, ABCD2, OIP5, SLC26A8, AGBL3, DYRK1A, TMEM167A, KLHDC1, TTPAL, TULP3, SYF2, KLHL31, PIGY, PLPP4, PDE12, BBS10, SLC16A10, GOLGA4, TBX22,
DOCK2, HLA-DOA, THAP2, LRTOMT, CHKA, TAC1, MREG, LEMD3, SAMD7, HTR5A, CRB1, SLC66A1LP, ANXA7, NPVF, TP53BP2, F2R, ZNF318, GC, RIPK2, TXNL4B, ZNF215, OTULIN, LCE2C, RSU1, SNX16,
CD8A, RARRES1, KCNK17, CFAP95, PPAT, LYN, HAPLN4, GCC1, MGARP, PLSCR1, REV3L, LSM10, BRPF3, EARS2, GOSR2, TMEM209, NFX1, DDHD2, CNOT4, SLC30A8, LOC389831, ZFP64, FCGR3B, COPS9, AARSD1,
DYNC2LI1, TAX1BP1, NCMAP, RGS17, ZNF461, ZXDB, CCDC144NL, EFL1, FAM163A, KALRN, EFR3B, TNFSF15, IFNGR2, SPHKAP, THBD, MC1R, MRPL11, GAPVD1, ENO4, DOCK8, GJB6, RRM2, SPRR2F, SAMD8, ST7L,
PFN2, MARCO, CCR2, SLC18A2, SAGE1, C2CD5, DNM1L, CEP120, ADGRL3, MED14, SGK1, KNTC1, NEK5, C7, ACSL1, KRTAP5-8, VPS72, FYCO1, PRKACB, SLC2A13, SLC2A10, SEMA5B, PRP4K, ETFB, TP63,
CSTF2T, MYOM2, KCNC2, HS2ST1, MAP6D1, EXT2, LHFPL6, NRF1, RACGAP1, TACO1, NEDD9, LRRC19, ICA1L, MIS18A, KRT6A, GRIP1, SEC14L6, AJUBA, DXO, ILDR1, PIK3CG, CSGALNACT2, NBEA, ZBTB5, CHST4,
ZNF483, IL31RA, PDS5B, THAP9, DDX23, KRABD5, SIRAL2, BMP2, NR1D2, DNAJB6, TOMM20, GLDC, CD36, GDAP1L1, PTPDC1, SYT6, NTM, IQGAP1, ZNF182, SSC4D, DICER1, PRKCH, SULT2A1, UBAP1, DEDD2,
ITGA10, SON, SCOC, NUBPL, TTC14, MAGEA4, CYP4V2, ITK, CFAP410, CCM2, DEPDC1B, KATNBL1, UTP25, LIMCH1, TMPRSS11D, TRPC1, CENPL, DIDO1, NNT, SUCLG2, PEX5, ABCC6, P2RY8, RBM11, KNG1,
TUBGCP4, NKX3-1, RP9, ACER1, CTH, SPON2, UBE2H, CCND1, MS4A13, CCDC43, PTCD2, TRDN, WDR93, DDTL, GYPA, TRAF2, HINT3, MAP3K2, SLC19A4P, TUBB4A, ALS2, MCMBP, ASPN, BCDIN3D, RPTN,
SPMIP10, ZNF544, DNAJC12, CYP4Z1, KMO, MAN1A1, HCAR3, ARHGAP42, PBXIP1, MYCN, TMEM178B, FSD1L, SERPINB13, ZNF80, KCNK2, NUDT3, RPS10-NUDT3, EXOC6, MTMR7, CCDC34, KRTAP4-7, CCNG2, CAVIN2, CMYA5, TCEAL6,
CALB1, MPP2, RAD51, GPR83, ISOC1, MSI2, KNL1, NXPE1, TMIE, TSHR, AGTR2, NDUFS4, C15orf32, CDC14A, SLC25A24, MYOF, ZFP37, ZNF641, MACIR, PHLDB2, CRTAM, WNT5B, RPAP2, MKX, CHRM2,
GAB1, MACF1, LRRC4, PDZD2, AP5M1, KAT14, PPIL4, CA3, VWDE, ATF7, ZNF558, DMXL2, TAGAP, HYCC1, H2AZ1, SUSD6, PPM1B, ARHGAP25, PDPR, TRMT5, MUC21, SOCS4, TP53INP2, CYP26A1, NFXL1,
KITLG, IFIT5, FAM81B, FBXO17, TBXA2R, GPR55, ZNF81, MCEMP1, RPUSD4, ABCD3, NFATC4, SLC36A1, RPRD1B, ZNF177, SLC71A2, MTRR, PKIG, TMED7, PUM2, AHR, NMB, CCDC15, SLC35F5, HCAR2, ZNF559-ZNF177,
MAGEB6, SSH1, SLC4A7, DROSHA, COL9A1, PKDCC, GSTM5, AICDA, MS4A7, PLIN5, CEP19, VEPH1, C10orf55, POLE3, TLR4, TSLP, IL22RA2, KHSRP, RASGRP1, PTEN, XAF1, ATRNL1, OAT, ALPK3, EXPH5,
PRKAA2, CCDC59, CCDC80, LAMP2, ST8SIA1, SP100, KIAA0825, STARD5, ZP4, ST7, RASL12, SRXN1, MAP3K21, MYNN, ARHGEF2, CYFIP1, PTPN4, INPP1, KRT1, PCSK6, LARP4, CENPF, DUSP22, EIF5, MACC1,
SAP30, TMC5, FIGNL1, LHFPL5, OR51E1, ATR, CYSLTR2, CYP24A1, CTR9, WEE2, CPPED1, PYGL, KRT6C, KLHL23, INHBA, GPKOW, CLEC12B, NLRP1, GIT2, MRTFB, RBM18, GLYATL1, ATM, PRMT2IP, FKTN,
JKAMP, LUM, PAX3, GNRHR, MORC4, BLOC1S6, RHO, DNAH14, ANKRD50, OR2W5, ATOSB, ROCK1, MUCL3, IDE, LRPAP1, NSL1, PREX1, ADH5, LYSMD4, TCEAL4, PHOSPHO2-KLHL23, ERI1, DCAF4L2, LAMA4, TCEAL7,
TSPAN2, CASP8, GLYCTK, ANAPC13, TNN, GABARAPL1, EFNB3, ATP1B4, LENEP, GRHPR, BPNT2, PGR, RNF170, SEMA4D, GBP6, SAMD13, PTER, ASB3, CFAP77, OCLN, CSN1S1, UTS2B, OGT, SMKR1, PALS1,
RAD51B, CFAP68, CD209, TPD52, GOPC, HADH, DAAM1, WNK1, ZNF320, LIAT1, RAB3IP, GPR75-ASB3, STARD3NL, COL6A6, ZSCAN31, PRSS35, HCP5, TMEM218, NFIB, MXRA7, CCT6A, KRTAP3-3, ATPAF1, SLC16A6, NANS,
CSNK1G3, ETFBKMT, SRSF12, PCDHB16, RBAK, PAGE4, CGGBP1, VPS13A, ITPK1, KRTAP4-9, KRT222, LMX1A, SLC26A4, MCM10, IL1A, AP3M2, RPP25, RAVER2, EPGN, GABRP, RHOU, CALHM4, OXSR1, HCFC2, BHMT,
STARD8, RAB31, POLR1D, SMARCC2, TRIM24, KRTAP4-2, TENM3, FOXC1, CCP110, THBS1, FKBP7, IGBP1, ATP2A1, NUP62, PANK2, ZBTB22, ANKRA2, ZWILCH, RAD51D, PLD5, CHURC1, PWWP3B, CCDC14, MUC7, FGG,
STAU1, SIGLEC9, SLC16A2, OPRK1, DRC8, EHF, TSGA10, PDLIM5, RHOBTB2, LRRC10, TMTC1, CLEC4E, PLEK, ARRDC4, ADAMTS8, HOPX, FERMT2, OTUD6A, NSUN7, RFX7, MUC4, ODF2, GUCY1B1, GRID2IP, USP22,
UQCR11, NFKB1, NGDN, RNF103, NUAK2, TRIP11, TENT4A, MLLT1, LSM14A, RPL28, IGSF23, DYNLT1, GARRE1, ME3, PARD6B, GPRIN3, FANCG, APBA1, SYS1, NT5C1B, LATS2, MS4A3, COTL1, CFAP47, HGF,
TAF9, NHLH1, LDLRAD3, TCHH, SNCA, PPP2R1B, YBEY, SMYD2, ZMPSTE24
